Organism: Mus musculus
Source: Rat Genome Database disease ontology annotations
Evidence codes: IAGP association of genotype and phenotype; ISO sequence orthology

Genes annotated directly (8):
- Ghrl (ghrelin): ISO PMID:15057669; ISO PMID:15788704
- Hcrt (hypocretin): ISO PMID:15613151
- Herc2 (HECT and RLD domain containing E3 ubiquitin protein ligase 2): ISO from CTD; ISO from ClinVar PMID:25741868
- Htr2c (5-hydroxytryptamine (serotonin) receptor 2C): IAGP from MouseDO
- Magel2 (MAGE family member L2): IAGP from MouseDO; ISO from CTD PMID:24076603; ISO from ClinVar PMID:25741868
- Mkrn3 (makorin, ring finger protein, 3): ISO from CTD; ISO from ClinVar PMID:25741868
- Ndn (necdin, MAGE family member): IAGP from MouseDO; ISO from ClinVar PMID:25741868; ISO PMID:9630521
- Snrpn (small nuclear ribonucleoprotein N): IAGP from MouseDO | susceptibility, ISO PMID:8723064

Further genes annotated to more specific terms (1):
- Cyfip1 (cytoplasmic FMR1 interacting protein 1)

Disease: Prader-Willi syndrome
A chromosomal disease that is characterized by weak muscle tone, feeding difficulties, poor growth, and delayed development. Beginning in childhood, affected individuals develop an insatiable appetite, which leads to chronic overeating and obesity.
Identifier: DOID:11983
Synonyms: Labhart Willi Prader Fanconi syndrome; Labhart Willi Syndrome; Prader Labhart Willi Syndrome; PWS; Royer's Syndrome; Royers Syndrome
Parent terms: is a chromosomal disease; is a intellectual disability; is a syndrome; is a Multiple Abnormalities; is a obesity
Child terms with annotated genes: Schaaf-Yang syndrome (2)
